Organism: Homo sapiens
Source: miEAA, miRTarBase mature

microRNAs (9):
- hsa-miR-1301-5p
- hsa-miR-2113
- hsa-miR-218-5p
- hsa-miR-3174
- hsa-miR-520f-5p
- hsa-miR-568
- hsa-miR-591
- hsa-miR-6502-5p
- hsa-miR-921

microRNA set: NDUFA6
